# Alveolar epithelial cell Type 2, Airway

Organism: Mus musculus
Source: CellMarker 2.0
Tissue: Airway
Condition: normal

Marker genes (1):
- Sftpc (surfactant associated protein C): experiment (PMID 35319981)

Cell Ontology: CL:0002063
Papers: A transcriptomics-guided drug target discovery strategy identifies receptor ligands for lung regeneration. Science advances 2022 (PMID 35319981)
